Organism: Drosophila melanogaster
Source: Alliance of Genome Resources disease annotations
Evidence codes: IEA electronic annotation

Associated genes (1):
- if (inflated): implicated via orthology, IEA based on ITGA8 (Hsa)

Disease: renal agenesis
A renal disease that is characterized by the failure of one or both kidneys to develop.
Identifier: DOID:14766
Synonyms: bilateral renal agenesis; hereditary renal agenesis; Hereditary Renal Aplasia; hereditary urogenital adysplasia; HRA; RENAL ADYSPLASIA
Parent terms: is a kidney disease; is a Urogenital Abnormalities
